Phenotype: intercalary heterochromatin
Species: Drosophila melanogaster
Database: FlyBase phenotype annotations (phenotypic class, or the anatomical structure affected)

Genes whose perturbation gives this phenotype (1):
- SuUR (Suppressor of Under-Replication): SuUR<ES> PMID:11862456; SuUR<ES> PMID:9719924; SuUR<ES> PMID:9636184
